Arthritis, Adjuvant-Induced
Homo sapiens, Enrichr library DisGeNET

Set type: genes associated with a disease
Resource: https://www.disgenet.org

Genes (43):
DNASE2 AHR TNF CD69 MPO IL33 RAG2 TAC1 IL10 IL1B IL17A ADIPOQ IFNG TNFRSF11B STAT3 CALCA SAA1 VEGFA ACSL5 SFRP4 ACSL1 EGFR CRP STAT1 IL4
TXNDC5 GSK3B PTGER4 DNMT1 CP IL6 MIR152 ACSL4 CAT ABCB1 LEP MMP3 IL13 COL2A1 MIR26A1 IL33R FCGR1A ALB
